InterPro Predicted Protein Domain Annotations
Organism: Homo sapiens
Source: Harmonizome
Protein domains predicted for gene products based on sequence similarity to known domain signatures

## 3'-5' exonuclease domain
Genes: EXD1, EXD2, EXD3, EXOSC10, WRN

## Claudin-3
Genes: CLDN3

## Proteasome stabiliser ECM29
Genes: ECPAS

## Synaptophysin/synaptoporin
Genes: SYNPR, SYP, SYPL1, SYPL2

## RNAse P, Rpr2/Rpp21 subunit
Genes: RPP21

## PACSIN1
protein kinase C and casein kinase substrate in neurons 1.  (NCBI Entrez Gene Database, 29993)
Genes: PACSIN1

## Probable phospholipid-transporting ATPase IM
Genes: ATP8B4

## FAM101 (Refilin) family
Genes: RFLNB, ZNF664-RFLNA

## Cyclin-T1
Genes: CCNT1

## Dolichol kinase
Genes: DOLK

## Transmembrane protein 51
Genes: TMEM51

## Eukaryotic molybdopterin oxidoreductase
Genes: SUOX

## Cyclin I
Genes: CCNI

## Claudin-16
Genes: CLDN16

## MICAL2
microtubule associated monooxygenase, calponin and LIM domain containing 2.  (NCBI Entrez Gene Database, 9645)
Genes: MICAL2

## Rad4 beta-hairpin domain 3
Genes: XPC

## Biotinidase, eukaryotic
Genes: BTD, VNN1, VNN2, VNN3P

## Hydantoinase/oxoprolinase
Genes: OPLAH

## Tapasin
Genes: TAPBP

## Frag1/DRAM/Sfk1
Genes: DRAM1, DRAM2, PGAP2, TMEM150A, TMEM150B, TMEM150C

## Calsequestrin
Genes: CASQ1, CASQ2

## Muscarinic acetylcholine receptor M5
Genes: CHRM5

## Cyclin L1, chordata
Genes: CCNL1

## Thiamin pyrophosphokinase, eukaryotic
Genes: TPK1

## Chromogranin/secretogranin
Genes: CHGA, CHGB, SCG2

## WSTF/Acf1/Cbp146
Genes: BAZ1A, BAZ1B

## Muscarinic acetylcholine receptor M4
Genes: CHRM4

## Probable phospholipid-transporting ATPase VA
Genes: ATP10A

## XLF/Cernunnos
Genes: NHEJ1

## Per1-like
Genes: PGAP3

